Organism: Danio rerio
Source: FishEnrichr library GO Biological Process 2018
Set type: genes annotated to a Gene Ontology biological process

Genes (53):
- btbd2a (BTB domain containing 2a)
- dpf2l (D4, zinc and double PHD fingers family 2, like)
- mib1 (MIB E3 ubiquitin protein ligase 1)
- trak2 (trafficking protein, kinesin binding 2)
- sox19b (SRY-box transcription factor 19b)
- nav2a (neuron navigator 2a)
- tcf7l1a (transcription factor 7 like 1a)
- slc16a2 (solute carrier family 16 member 2)
- tdgf1 (teratocarcinoma-derived growth factor 1)
- foxd3 (forkhead box D3)
- dlx2a (distal-less homeobox 2a)
- ctbp2a (C-terminal binding protein 2a)
- tcf7l1b (transcription factor 7 like 1b)
- rbfox1l (RNA binding fox-1 homolog 1, like)
- birc5b (baculoviral IAP repeat containing 5b)
- dla (deltaA)
- pank2 (pantothenate kinase 2)
- intu (inturned planar cell polarity protein)
- vcanb (versican b)
- gli2a (GLI family zinc finger 2a)
- vwc2 (von Willebrand factor C domain containing 2)
- ttpa (tocopherol (alpha) transfer protein)
- vcana (versican a)
- nipblb (NIPBL cohesin loading factor b)
- nrg2a (neuregulin 2a)
- runx1 (RUNX family transcription factor 1)
- bcan (brevican)
- nav2b (neuron navigator 2b)
- pax8 (paired box 8)
- ntf3 (neurotrophin 3)
- psmd3 (proteasome 26S subunit, non-ATPase 3)
- trim71 (tripartite motif containing 71, E3 ubiquitin protein ligase)
- ngfb (nerve growth factor b (beta polypeptide))
- pmm2 (phosphomannomutase 2)
- sox19a (SRY-box transcription factor 19a)
- prdm12b (PR domain containing 12b)
- disc1 (DISC1 scaffold protein)
- atg5 (ATG5 autophagy related 5 homolog (S. cerevisiae))
- appb (amyloid beta precursor protein b)
- cenpw (centromere protein W)
- pcsk9 (proprotein convertase subtilisin/kexin type 9)
- birc5a (baculoviral IAP repeat containing 5a)
- ngfa (nerve growth factor a (beta polypeptide))
- nav1b (neuron navigator 1b)
- irx1a (iroquois homeobox 1a)
- gfi1b (growth factor independent 1B transcriptional repressor)
- sox9a (SRY-box transcription factor 9a)
- dner (delta/notch like EGF repeat containing)
- si:dkey-28e7
- tp63 (tumor protein p63)
- map1b (microtubule-associated protein 1B)
- unc119a1 (unc-119 lipid binding chaperone a1)
- sox9b (SRY-box transcription factor 9b)

Gene list: appa
